Organism: Homo sapiens
Source: miEAA, MNDR precursor

microRNAs (95):
- hsa-let-7i
- hsa-mir-142
- hsa-mir-95
- hsa-mir-345
- hsa-mir-489
- hsa-mir-296
- hsa-mir-222
- hsa-mir-192
- hsa-mir-17
- hsa-mir-362
- hsa-mir-18a
- hsa-mir-30b
- hsa-mir-487b
- hsa-mir-525
- hsa-mir-141
- hsa-mir-26b
- hsa-mir-409
- hsa-mir-10a
- hsa-mir-302c
- hsa-mir-99b
- hsa-mir-154
- hsa-mir-20a
- hsa-mir-199b
- hsa-mir-148b
- hsa-mir-370
- hsa-mir-379
- hsa-mir-99a
- hsa-mir-30e
- hsa-mir-432
- hsa-mir-210
- hsa-mir-146a
- hsa-mir-20b
- hsa-mir-495
- hsa-mir-34a
- hsa-mir-181c
- hsa-mir-145
- hsa-mir-206
- hsa-mir-22
- hsa-mir-186
- hsa-mir-501
- hsa-mir-221
- hsa-mir-518e
- hsa-mir-23b
- hsa-mir-340
- hsa-mir-130a
- hsa-mir-193b
- hsa-mir-485
- hsa-mir-155
- hsa-mir-10b
- hsa-mir-98
- hsa-mir-134
- hsa-mir-424
- hsa-mir-503
- hsa-let-7g
- hsa-mir-579
- hsa-mir-149
- hsa-mir-148a
- hsa-mir-369
- hsa-let-7e
- hsa-mir-214
- hsa-mir-21
- hsa-mir-597
- hsa-mir-27b
- hsa-mir-196b
- hsa-mir-518f
- hsa-mir-33a
- hsa-mir-132
- hsa-mir-302b
- hsa-mir-32
- hsa-mir-423
- hsa-mir-491
- hsa-mir-29c
- hsa-mir-335
- hsa-mir-29a
- hsa-mir-223
- hsa-let-7d
- hsa-mir-30a
- hsa-mir-328
- hsa-mir-1228
- hsa-mir-96
- hsa-mir-513b
- hsa-mir-299
- hsa-mir-504
- hsa-mir-30d
- hsa-mir-146b
- hsa-mir-381
- hsa-mir-205
- hsa-mir-197
- hsa-mir-382
- hsa-mir-616
- hsa-mir-452
- hsa-mir-126
- hsa-mir-331
- hsa-mir-27a
- hsa-mir-361

microRNA set: Dermatomyositis
